# SMAD4 (SMAD family member 4)

Organism: Homo sapiens
Source: ChEA3, Enrichr query co-occurrence library
Content: the 300 genes that most often appear with the factor in gene lists submitted for enrichment analysis

Co-occurring genes (298):
NCOA3, SMAD2, EP300, CTNNB1, PTEN, MYC, STAT3, SMAD3, TCF7L2, CREBBP, JUN, TP53, CREB1, SP1, EGR1, IGF1R, HIF1A, CCND1, MAPK1, PDPK1, PIK3R1, AKT1, NFKB1, FOS, STAT1,
GSK3B, CTDSP2, RB1, CDKN1A, NR3C1, SMARCA4, MDM2, KRAS, GNPDA1, EGFR, DDR2, NOTCH1, FOXO3, TGFBR2, TCF12, ATM, TRAF3, YY1, NCOR1, PKN1, FOXO1, VIM, BCL2, APP, NFE2L2,
KLF4, HSP90AA1, NF1, APC, ZNF148, ACTB, PRNP, PIK3CA, MBNL1, ARID1A, GARS1, BHLHE40, ETS1, RNASE1, RELA, ITGB1, FOXP1, YWHAZ, CEBPB, BRCA1, SP3, KMT2C, HOOK2, VEGFA, ESR1,
DDX3X, SMARCA2, TBL1XR1, JAK1, EPRS1, RNASE3, CCND2, DYRK1A, TXNIP, PXDN, NFIB, TCF7L1, MAPK8, SMAD5, HHAT, MAPK14, FGFR1, HDAC2, CDK6, ZEB1, ERBIN, ARID1B, SIRT1, MRPS7, HSP90AB1,
PTPN11, MEF2A, EIF4A2, GDNF, CDKN1B, MAP2K1, HSPA8, RUNX1, FN1, UBC, JUND, SRC, CUL3, HDAC1, KLF6, LRIG1, MYH9, EFNA2, NRAS, TGFBR1, MCL1, CBFB, DUSP12, BRIP1, HNRNPU,
NCKAP1, SGK1, MAP3K1, ARID2, PRKCA, DDX5, ROCK1, NCOR2, THBS1, PTK2, RHOA, NCOA1, CHEK2, CSNK1A1, PIGU, PRKAR1A, BMPR2, HOOK1, BCL6, PPP1CB, DDX17, PBRM1, B2M, GNAS, CTCF,
NPM1, RAD21, WNK1, SRCAP, SUZ12, GRB2, ZFP36L1, NIPBL, IL6ST, SQSTM1, FBXW7, NFKBIA, XPO1, SIN3A, CD44, ABL1, LPP, HSPA5, MATR3, POLR1B, STAG2, MAPK3, TNRC6B, MAX, BTG2,
HNRNPA2B1, FZR1, ERBB2, CLTC, ATRX, SMAD7, HSP90B1, UBR5, DHX15, YBX1, ATP2A2, SLC38A2, YWHAE, KAT2B, MED13L, AKR1B1, EZH2, SPTBN1, CAV1, RBPJ, MRPS12, DNPEP, CTNNA1, CSDE1, MSH6,
PPP2CA, DICER1, PCNA, AURKB, CUL1, AHNAK, SPARC, AFF4, SF3B1, COLEC11, NFIA, SMC3, ROCK2, CDK4, RHOB, EPAS1, CITED2, SOX4, PPM1A, ITM2C, PRKCSH, NRIP1, CHD1, NEDD4L, MTOR,
CDC42, JAK2, IRS2, RASA1, CHD2, TSC22D1, SMARCC1, SPAG9, AHR, RERE, ETS2, PARP1, HIPK2, DLEC1, FYN, BTG1, MSH2, NOTCH2, EEF1A1, PUM2, MET, ID2, KAT6A, XBP1P1, HNRNPD,
PPARG, BRAF, BPTF, PABPC1, PRKDC, TRIM33, SETD2, PAPOLA, MEF2C, KIF5B, E2F1, IRF1, HNRNPK, PDCD4, USP9X, ARHGAP5, TNPO1, KMT2A, POLR1G, IQGAP1, WAC, CLIC4, JUNB, LDHA, PICALM,
PHIP, BCLAF1, TFRC, EZR, YWHAQ, UBE3A, STAT5B, CELSR1, MYB, JAG1, LEF1, FBXO11, ZFAND5, RUNX2, KDM5B, AGO2, FEM1C, MAP2K4, ASH1L, VCP, RTN4, PPP3CA, TRIO
